Gene list: RMTs methylate histone arginines
Species: Homo sapiens
Database: Harmonizome dataset Reactome Pathways 2024
Link: https://reactome.org/PathwayBrowser/#/R-HSA-3214858
Set type: pathway
Association: protein-pathway associations from curated pathways
Measurement: association by literature curation

Genes (48):
- ACTL6A (actin like 6A)
- ACTL6B (actin like 6B)
- ARID1A (AT-rich interaction domain 1A)
- ARID1B (AT-rich interaction domain 1B)
- ARID2 (AT-rich interaction domain 2)
- CARM1 (coactivator associated arginine methyltransferase 1)
- CCND1 (cyclin D1)
- CDK4 (cyclin dependent kinase 4)
- COPRS (coordinator of PRMT5 and differentiation stimulator)
- DNMT3A (DNA methyltransferase 3 alpha)
- H2AB1 (H2A.B variant histone 1)
- H2AC1 (H2A clustered histone 1)
- H2AC11 (H2A clustered histone 11)
- H2AC12 (H2A clustered histone 12)
- H2AC14 (H2A clustered histone 14)
- H2AC18 (H2A clustered histone 18)
- H2AC20 (H2A clustered histone 20)
- H2AC21 (H2A clustered histone 21)
- H2AC25 (H2A clustered histone 25)
- H2AC4 (H2A clustered histone 4)
- H2AC6 (H2A clustered histone 6)
- H2AC7 (H2A clustered histone 7)
- H2AJ (H2A.J histone)
- H2AX (H2A.X variant histone)
- H2AZ2 (H2A.Z variant histone 2)
- H3C15 (H3 clustered histone 15)
- H3C8 (H3 clustered histone 8)
- H4C1 (H4 clustered histone 1)
- JAK2 (Janus kinase 2)
- PBRM1 (polybromo 1)
- PRMT1 (protein arginine methyltransferase 1)
- PRMT3 (protein arginine methyltransferase 3)
- PRMT5 (protein arginine methyltransferase 5)
- PRMT6 (protein arginine methyltransferase 6)
- PRMT7 (protein arginine methyltransferase 7)
- RBBP7 (RB binding protein 7, chromatin remodeling factor)
- RPS2 (ribosomal protein S2)
- SMARCA2 (SWI/SNF related BAF chromatin remodeling complex subunit ATPase 2)
- SMARCA4 (SWI/SNF related BAF chromatin remodeling complex subunit ATPase 4)
- SMARCB1 (SWI/SNF related BAF chromatin remodeling complex subunit B1)
- SMARCC1 (SWI/SNF related BAF chromatin remodeling complex subunit C1)
- SMARCC2 (SWI/SNF related BAF chromatin remodeling complex subunit C2)
- SMARCD1 (SWI/SNF related BAF chromatin remodeling complex subunit D1)
- SMARCD2 (SWI/SNF related BAF chromatin remodeling complex subunit D2)
- SMARCD3 (SWI/SNF related BAF chromatin remodeling complex subunit D3)
- SMARCE1 (SWI/SNF related BAF chromatin remodeling complex subunit E1)
- WDR5 (WD repeat domain 5)
- WDR77 (WD repeat domain 77)
